Organism: Mus musculus
Source: miEAA, miRTarBase mature

microRNAs (11):
mmu-miR-126a-5p, mmu-miR-17-5p, mmu-miR-1912-3p, mmu-miR-210-3p, mmu-miR-344d-3p, mmu-miR-344e-3p, mmu-miR-410-3p, mmu-miR-425-5p, mmu-miR-669a-3-3p, mmu-miR-669a-3p, mmu-miR-669o-3p

microRNA set: Shh
